BL3632 (KDM2A)
Homo sapiens, Harmonizome dataset NURSA Protein Complexes

Set type: protein complex
Association: protein-protein complex associations by identification of protein in complex recovered using IP-MS
Measurement: protein complex by immuno-precipitation followed by mass spectrometry

Genes (219):
TUBA4A, PAXIP1, DDX3Y, NACC1, LDHA, GCN1, U2AF1, CLTC, CCT7, HSPA1B, ACTC1, UBA1, NUP155, PAF1, CDK7, OXSR1, HNRNPD, HSP90AB1, RBBP7, YWHAG, PRDX6, PCBP1, RPRD2, RPA2, EEF2,
MATR3, CSE1L, HELLS, IGFBP3, KLF5, GPI, CCT8, HSPA1L, TUBA1C, CDC73, FEN1, HSPD1, PGAM1, SEPTIN2, API5, DSP, EIF4A1, ANXA2, TRIM28, MSH2, IQGAP1, NELFCD, KCTD9, PUF60, NELFB,
TUBA3E, UBA52, KIF2C, VIM, MSH6, SFPQ, PPIA, HSP90AA1, RIF1, CCT6A, KIF23, WRNIP1, RFC5, LMNA, DDX17, HCFC1, PELP1, TUBB6, ARFGAP2, NAB1, UBE2K, GTSE1, RANGAP1, DDX52, ACTB,
HDAC2, HSPA8, NCBP1, FAM170A, CCT4, DDX19A, PCMTD1, RUVBL2, EEF1A2, ELOB, RAVER1, MOB1A, TARDBP, QKI, RRM2, DDX39A, TAGLN, ANLN, HLTF, MAD1L1, EPRS1, FAT1, DHX15, HSPA6, LAS1L,
YWHAE, DDIT4, DDX46, HNRNPM, HNRNPA1, CCT5, EIF4A2, ACTG2, KHSRP, PSMB3, RELA, PEBP1, PFN1, PKM, ACTG1, INTS1, WDR5, MYG1, PLOD3, HSPB1, JPH3, TRIP13, TUBB2A, CSF1R, NQO1,
MSN, GALNTL6, ACTN4, CNOT1, SCAF8, BHLHE40, DCD, RRM1, DNAJA1, KDM2A, PRDX1, FSCN1, XPO1, RPS7, TKT, TPI1, GAPDH, EIF4A3, CCT2, PRPF19, GTF2I, HSPA5, MAST4, ALDOA, GTF3C5,
ANXA4, SUMO2, HSPA2, TRAF5, PARP1, CNOT12, ELOC, TOP2A, AMBRA1, RAN, CNOT9, CCT3, RUVBL1, HDLBP, LDHB, DNM2, AFG2A, TNPO2, SMARCC2, PHGDH, DNM3, XRCC6, DDX5, UBE2N, NUMA1,
TUBA1B, SMC4, RXRB, COPZ1, HDAC1, TAGLN3, RFC1, HRNR, PTBP1, RAD50, C4B, KPNA1, WAC, KIFC1, IMPDH1, HNRNPK, TUBB4B, H4C1, ANXA1, RPL19, NPM1, TUBB, SEPTIN9, CHTF18, GTF3C4,
MYO3B, SMARCA4, EEF1G, HNRNPU, RFC4, ENO1, RFC2, FHL3, SMC1A, CCAR2, TPX2, RACGAP1, TUBB7P, CFL1, EEF1A1, PCBP2, ACTL6A, PCBP3, EEF1D
